Organism: Mus musculus
Source: CellMarker 2.0
Tissue: Ovary
Condition: Epithelial ovarian cancer

Marker genes (3):
- Cd14 (CD14 antigen): experiment (PMID 31049165)
- Cd163 (CD163 antigen): experiment (PMID 31049165)
- Cd68 (CD68 antigen): experiment (PMID 31049165)

Cell type: Monocyte, Ovary, Epithelial ovarian cancer
Cell Ontology: CL:0000576
Papers: Interrelations of Sphingolipid and Lysophosphatidate Signaling with Immune System in Ovarian Cancer. Computational and structural biotechnology journal 2019 (PMID 31049165)
